Organism: Mus musculus
Source: Mouse Genome Informatics, Mammalian Phenotype annotations of single-gene genotypes

Genes whose perturbation gives this phenotype (2):
- Cftr (CF transmembrane conductance regulator): Cftr<tm1Bay>/Cftr<tm1Bay> PMID:7505691
- Fas (Fas cell surface death receptor): Fas<lpr>/Fas<lpr> PMID:1565490

Phenotype: lacrimal gland atrophy
acquired diminution of the size of any of the paired glands that secrete the aqueous layer of the tear film, associated with wasting as from death and reabsorption of cells, diminished cellular proliferation, decreased cellular volume, pressure, ischemia, malnutrition, reduced function or malfunction, or hormonal changes
Identifier: MP:0013455
Synonyms: atrophic lacrimal gland; atrophic lacrymal gland; lacrymal gland atrophy
Parent terms: is a abnormal lacrimal gland morphology
